microRNA set: Tourette syndrome
Species: Homo sapiens
Database: miEAA, MNDR precursor

microRNAs (18):
hsa-mir-1180, hsa-mir-1236, hsa-mir-1247, hsa-mir-1287, hsa-mir-511, hsa-mir-545, hsa-mir-582, hsa-mir-589, hsa-mir-600, hsa-mir-611, hsa-mir-619, hsa-mir-627, hsa-mir-635, hsa-mir-641, hsa-mir-654, hsa-mir-662, hsa-mir-769, hsa-mir-935
